Organism: Homo sapiens
Source: miEAA, NPInter mature

microRNAs (1):
hsa-miR-196b-3p

microRNA set: NONHSAG014968
